Organism: Mus musculus
Source: miEAA, miRTarBase mature

microRNAs (12):
- mmu-miR-297b-3p
- mmu-miR-3064-5p
- mmu-miR-3085-3p
- mmu-miR-3087-3p
- mmu-miR-3110-5p
- mmu-miR-3470a
- mmu-miR-466a-3p
- mmu-miR-466d-3p
- mmu-miR-466e-3p
- mmu-miR-466l-3p
- mmu-miR-467g
- mmu-miR-5125

microRNA set: Erich1
